Organism: Homo sapiens
Source: Harmonizome dataset GO Biological Process Annotations 2023
Set type: biological process
Association: gene-biological process associations from curated gene annotations
Measurement: association by literature curation

Genes (66):
RPS6KB1, MEIS2, ASNS, RARA, APP, C6orf89, FGFR2, PROX1, USP19, SRPK2, PKD1, NUPR1, PSRC1, HCFC1, EIF4E, CHEK1, PDGFB, AURKA, TBX3, ZPR1, LRP6, MAPRE3, TGM1, PKN2, RAD23A,
DUSP3, SPHK1, LGMN, PRKCA, TGFB2, MDM2, CITED2, TAL1, EIF4EBP1, NKX3-1, SPDYA, PKD2, TRIM32, AKT1, SMOC2, CCND2, MARK4, CCND1, CCNY, CCPG1, PSMD10, TTL, CCND3, USP2, FOXA1,
CCDC57, MAGEA4, CCNB1, RGCC, EGFR, SCAND3, TRIM21, HSF1, RPS15A, CALR, ADAM17, NUDT16, PTK6, ANKRD17, USP22, CDC25B

Gene set: positive regulation of cell cycle
Any process that activates or increases the rate or extent of progression through the cell cycle. (Gene Ontology, GO_0045787)
Link: http://amigo.geneontology.org/amigo/term/GO_0045787
